ITM2B-related cerebral amyloid angiopathy 1
Xenopus tropicalis, Alliance of Genome Resources disease annotations

A cerebral amyloid angiopathy characterized by onset in the 4th to 6th decade of life, progressive mental deterioration, spasticity, muscular rigidity but no tremors, spontaneous movements or sensory changes that has material basis in heterozygous mutation in the ITM2B gene on chromosome 13q14.

Identifier: DOID:0070029
Synonyms: ABRI AMYLOIDOSIS; cerebral amyloid angiopathy, British type; familial British dementia; FBD; presenile dementia with spastic ataxia
Parent terms: is a autosomal dominant disease; is a CST3-related cerebral amyloid angiopathy; is a cerebral amyloid angiopathy
Evidence codes: IEA electronic annotation

Associated genes (1):
- itm2b (integral membrane protein 2B): marker via orthology, IEA based on ITM2B (Hsa)
